Organism: Homo sapiens
Source: Harmonizome dataset HMDB Metabolites of Enzymes
Set type: metabolite
Association: protein-metabolite associations by manual literature curation
Measurement: association by literature curation

Genes (77):
- LYPLA2 (lysophospholipase 2)
- BDH1 (3-hydroxybutyrate dehydrogenase 1)
- ATP11A (ATPase phospholipid transporting 11A)
- ATP8B1 (ATPase phospholipid transporting 8B1)
- ATP8B4 (ATPase phospholipid transporting 8B4 (putative))
- PCYT1B (phosphate cytidylyltransferase 1B, choline)
- PLSCR2 (phospholipid scramblase 2)
- PLA2G4E (phospholipase A2 group IVE)
- PLD1 (phospholipase D1)
- ATP8B3 (ATPase phospholipid transporting 8B3)
- PLA2G2D (phospholipase A2 group IID)
- PITPNM1 (phosphatidylinositol transfer protein membrane associated 1)
- CLC (Charcot-Leyden crystal galectin)
- LYPLA1 (lysophospholipase 1)
- PLSCR1 (phospholipid scramblase 1)
- PITPNB (phosphatidylinositol transfer protein beta)
- ATP8A2 (ATPase phospholipid transporting 8A2)
- SGMS1 (sphingomyelin synthase 1)
- PLA2G1B (phospholipase A2 group IB)
- PLSCR3 (phospholipid scramblase 3)
- MOGAT2 (monoacylglycerol O-acyltransferase 2)
- ATP10B (ATPase phospholipid transporting 10B (putative))
- LRAT (lecithin retinol acyltransferase)
- APOA5 (apolipoprotein A5)
- ATP10D (ATPase phospholipid transporting 10D (putative))
- CHPT1 (choline phosphotransferase 1)
- PLA2G10 (phospholipase A2 group X)
- PLB1 (phospholipase B1)
- LPCAT1 (lysophosphatidylcholine acyltransferase 1)
- PLD4 (phospholipase D family member 4)
- PLSCR5 (phospholipid scramblase family member 5)
- LCAT (lecithin-cholesterol acyltransferase)
- PTDSS1 (phosphatidylserine synthase 1)
- ATP8A1 (ATPase phospholipid transporting 8A1)
- PITPNM2 (phosphatidylinositol transfer protein membrane associated 2)
- PEBP1 (phosphatidylethanolamine binding protein 1)
- ATP10A (ATPase phospholipid transporting 10A (putative))
- PLA2G4F (phospholipase A2 group IVF)
- PLTP (phospholipid transfer protein)
- PLA2G12B (phospholipase A2 group XIIB)
- PCYT1A (phosphate cytidylyltransferase 1A, choline)
- PLA2G2C (phospholipase A2 group IIC)
- ARFGAP1 (ARF GTPase activating protein 1)
- PEBP4 (phosphatidylethanolamine binding protein 4)
- PITPNM3 (PITPNM family member 3)
- LPCAT2 (lysophosphatidylcholine acyltransferase 2)
- PLD2 (phospholipase D2)
- ATP11B (ATPase phospholipid transporting 11B (putative))
- PEMT (phosphatidylethanolamine N-methyltransferase)
- PLA2G4B (phospholipase A2 group IVB)
- PLA2G2F (phospholipase A2 group IIF)
- PLD6 (phospholipase D family member 6)
- PLD3 (phospholipase D family member 3)
- PLA2G2E (phospholipase A2 group IIE)
- PLCD3 (phospholipase C delta 3)
- CEPT1 (choline/ethanolamine phosphotransferase 1)
- ATP11C (ATPase phospholipid transporting 11C (ATP11C blood group))
- PLA2G4C (phospholipase A2 group IVC)
- PLA2G3 (phospholipase A2 group III)
- ABCB4 (ATP binding cassette subfamily B member 4)
- SGMS2 (sphingomyelin synthase 2)
- ATP8B2 (ATPase phospholipid transporting 8B2)
- PLA2G5 (phospholipase A2 group V)
- PLA2G4A (phospholipase A2 group IVA)
- PLA2G2A (phospholipase A2 group IIA)
- PITPNA (phosphatidylinositol transfer protein alpha)
- PLA2G12A (phospholipase A2 group XIIA)
- PLSCR4 (phospholipid scramblase 4)
- CHKA (choline kinase alpha)
- PNPLA6 (patatin like domain 6, lysophospholipase)
- PCTP (phosphatidylcholine transfer protein)
- PLA2G4D (phospholipase A2 group IVD)
- LPCAT3 (lysophosphatidylcholine acyltransferase 3)
- ATP9A (ATPase phospholipid transporting 9A)
- PLA2G6 (phospholipase A2 group VI)
- PLA2G15 (phospholipase A2 group XV)
- SCGB1A1 (secretoglobin family 1A member 1)

Gene list: PC(14:0/22:1(13Z))
Link: http://www.hmdb.ca/metabolites/HMDB07887
